GRIA3 (Homo sapiens): relations recorded in MSigDB transcription factor motif sets

GRIA3 has its expression controlled by AR; ATF6; CUX1; FOXN1; GFI1; HNF1A; HNF4A; HOXA9; IRF1; LEF1; MAZ; MECOM; MEF2A; MEIS1; MYB; MYOG; NR1H4; NR3C1; PAX4; PCBP1; POU2F1; STAT5A; STAT6; VDR; XBP1.